Organism: Macaca mulatta
Source: Gene Ontology annotations
Aspect: molecular function
Evidence codes: IBA biological aspect of ancestor

Genes annotated directly (1):
- MAF1: enables, IBA

GO term: RNA polymerase III core binding
Binding to an RNA polymerase III core enzyme, a multisubunit eukaryotic nuclear RNA polymerase typically composed of seventeen subunits.
Identifier: GO:0000994
Parent terms: is a RNA polymerase core enzyme binding
